Organism: Mus musculus
Source: Rat Genome Database disease ontology annotations
Evidence codes: IAGP association of genotype and phenotype; ISO sequence orthology

Genes annotated directly (1):
- Mpl (Mpl proto-oncogene, thrombopoietin receptor): IAGP from MouseDO; ISO from CTD; ISO from ClinVar PMID:10971406

Further genes annotated to more specific terms (1):
Thpo

Disease: congenital amegakaryocytic thrombocytopenia
A thrombocytopenia that is characterized by a severe reduction in megakaryocyte and platelet numbers.
Identifier: DOID:0090118
Synonyms: CAMT; congenital amegakaryocytic thrombocytopenic purpura
Parent terms: is a autosomal recessive disease; is a physical disorder; is a thrombocytopenia
Child terms with annotated genes: congenital amegakaryocytic thrombocytopenia 2 (1); congenital amegakaryocytic thrombocytopenia 1 (1)
